Set: RESPIRATORY SYSTEM
Species: Homo sapiens
Database: Enrichr library TISSUES Curated 2025
Set type: genes or proteins expressed in a tissue or cell type
Resource: https://tissues.jensenlab.org/Search

Genes (2757):
AAR2, AARS2, AARSD1, ABCA13, ABCA3, ABCA6, ABCB9, ABCD2, ABCD3, ABCF2, ABCG4, ABHD1, ABHD11, ABHD14B, ABHD3, ABHD6, ABI3BP, ABL1, ACAA2, ACAD9, ACADVL, ACBD3, ACBD6, ACE, ACE2,
ACKR1, ACKR2, ACOT2, ACOX1, ACP5, ACTG1, ACTR3C, ACVR1, ACY1, ADAM9, ADAMDEC1, ADAMTS12, ADAMTS14, ADAMTS8, ADAMTSL1, ADAP1, ADCY4, ADGRF1, ADGRG3, ADGRG5, ADGRL1, ADH7, ADIPOR1, ADIPOR2, ADORA3,
AFAP1, AFAP1L1, AFTPH, AGBL2, AGER, AGPAT1, AGPAT5, AGR3, AGTR2, AHCYL2, AHSA1, AIF1L, AK4, AK8, AK9, AKAP10, AKAP13, AKAP14, AKAP7, AKAP9, AKR1C1, AKR1C2, AKR1C3, AKR1E2, ALAS2,
ALCAM, ALDH3A2, ALDH3B1, ALDH4A1, ALG10B, ALG11, ALG13, ALKBH3, ALKBH4, ALKBH8, ALOX15, ALS2CL, ALYREF, AMMECR1L, AMZ2, ANAPC16, ANAPC5, ANGPT1, ANGPT2, ANKFY1, ANKHD1, ANKMY1, ANKRD13D, ANKRD26, ANKRD35,
ANKRD49, ANXA1, ANXA10, ANXA5, ANXA8L1, AOC3, AOPEP, AP3M2, AP4B1, AP4S1, APBA3, APBB2, APCDD1L, APEX1, APEX2, APH1A, API5, APLP2, APOC1, APOC4, APOO, APTX, AQP10, AQP3, ARCN1,
AREL1, ARF3, ARF5, ARF6, ARFGAP3, ARFIP2, ARG2, ARHGAP22, ARHGAP39, ARHGAP5, ARHGDIA, ARHGEF15, ARID4B, ARL6, ARL6IP4, ARL6IP5, ARL6IP6, ARMC8, ARPC1B, ARPP21, ARRB1, ARRB2, ARSG, ARSI, ARSK,
ASCL1, ASPH, ASRGL1, ASTE1, ATAD1, ATF3, ATF4, ATF7IP2, ATG13, ATG14, ATG3, ATG4D, ATG9A, ATOSA, ATP12A, ATP1A4, ATP1B3, ATP23, ATP5F1A, ATP5F1C, ATP5F1D, ATP5IF1, ATP5MC1, ATP5MC2, ATP5MG,
ATP5MJ, ATP5MK, ATP6V0A4, ATP6V1B1, ATP6V1D, ATP6V1E1, ATP8B2, ATRN, ATXN2, ATXN7, AURKB, AVPR1A, AVPR2, AZIN1, B2M, B3GALT5, B3GNT9, B4GALT5, B4GALT6, B9D2, BACE1, BAD, BAG1, BAG3, BAG4,
BAIAP2L1, BAK1, BARX1, BASP1, BATF2, BATF3, BAZ2A, BBOF1, BBS10, BCAP31, BCAR3, BCAS2, BCAT1, BCAT2, BCKDHA, BCKDK, BCL2L1, BCL2L14, BCL2L2, BCL2L2-PABPN1, BCL3, BDH1, BDKRB1, BDKRB2, BDP1,
BFAR, BHMT, BIN3, BIRC5, BLCAP, BLMH, BMP5, BOD1, BORCS6, BORCS7, BPIFA1, BPIFB1, BPIFB2, BPNT1, BRCC3, BRD9, BRK1, BTLA, BUB1, BUD23, BYSL, C1D, C1QBP, C1QTNF7, C3AR1,
C4BPA, C5AR2, CA12, CA14, CA4, CABLES1, CABP4, CACNA1B, CACNA1C, CADPS2, CALB1, CALCRL, CALD1, CALM1, CALM2, CALM3, CALN1, CAMK2B, CAMK4, CAMKMT, CAMKV, CAMSAP1, CANT1, CANX, CAPN15,
CAPNS1, CARS1, CARS2, CASK, CASP4, CASP6, CASP7, CASTOR1, CAV1, CBFA2T3, CBLL1, CBX6, CBX8, CC2D1A, CCAR1, CCBE1, CCDC102B, CCDC124, CCDC24, CCDC25, CCDC28B, CCDC32, CCDC33, CCDC39, CCDC68,
CCDC69, CCDC78, CCDC81, CCDC82, CCDC93, CCKBR, CCL11, CCL13, CCL18, CCL19, CCL25, CCL26, CCM2, CCN4, CCN5, CCNB1IP1, CCND3, CCNDBP1, CCNE2, CCNI, CCNJL, CCNL1, CCNQ, CCNT2, CCPG1,
CCR2, CCRL2, CCSER2, CCT3, CCT5, CD109, CD163L1, CD180, CD1B, CD200R1, CD207, CD274, CD276, CD28, CD2BP2, CD300C, CD300E, CD300LF, CD300LG, CD302, CD44, CD55, CD63, CD99L2, CDC16,
CDC20B, CDC34, CDC37L1, CDC40, CDC42EP2, CDC42EP3, CDC45, CDC50A, CDC50B, CDCA5, CDCA7L, CDCA8, CDH17, CDH19, CDH26, CDHR2, CDHR3, CDIP1, CDK10, CDK17, CDK5, CDK5RAP1, CDK5RAP2, CDK7, CDKAL1,
CDON, CDPF1, CEACAM8, CEBPG, CELF1, CELF4, CEND1, CENPO, CENPT, CENPW, CEP112, CEP131, CEP152, CEP19, CEP20, CEP41, CEP72, CEP85L, CEP97, CERS4, CERT1, CES1, CETN3, CFAP206, CFAP210,
CFAP221, CFAP299, CFAP410, CFAP47, CFAP52, CFAP91, CFC1, CFH, CH25H, CHCHD2, CHCHD6, CHD7, CHD8, CHEK2, CHFR, CHGB, CHIA, CHKB, CHMP4B, CHPF2, CHRDL1, CHRFAM7A, CHRNA3, CHRND, CHST11,
CHST14, CHST15, CHST6, CHST9, CHTF18, CHURC1, CIAO2A, CIBAR2, CIMAP3, CIPC, CIRBP, CISD1, CISH, CKAP4, CKB, CKMT1A, CKMT1B, CKS2, CLCA2, CLCF1, CLCN2, CLCN3, CLDN11, CLDN19, CLDN22,
CLDN5, CLEC12A, CLEC3B, CLEC4A, CLEC7A, CLIC2, CLINT1, CLIP4, CLN3, CLN6, CLOCK, CLSTN2, CLTA, CLTB, CLXN, CMSS1, CMTM3, CMTR1, CMTR2, CNBP, CNGA4, CNIH3, CNPY3, CNTF, COCH,
COG1, COL21A1, COL28A1, COL6A5, COL8A1, COLEC11, COLEC12, COLQ, COMTD1, COPB2, COPRS, COPS3, COPS7B, COQ2, COQ4, COQ5, COQ6, COQ9, CORO1C, COTL1, COX19, COX7A2L, COX7C, CPA4, CPLANE1,
CPM, CPNE3, CPVL, CPXM2, CRACR2A, CRB3, CRBN, CREB3L2, CREB5, CREBRF, CRELD1, CRIP2, CRISP3, CRISPLD1, CRK, CRKL, CRLF1, CRLF2, CRNKL1, CRYZ, CSAG2, CSAG3, CSGALNACT2, CSK, CSNK1A1,
CSNK1E, CSNK2A2, CST7, CT55, CTBP1, CTDSPL, CTF1, CTLA4, CTNNA1, CTNNBIP1, CTPS2, CTSF, CTSH, CUL4A, CUL9, CUTC, CWF19L2, CXCL16, CXCL17, CXCL3, CXCL8, CXCR3, CXCR4, CXXC5, CYB561,
CYB5R1, CYBRD1, CYP1B1, CYP20A1, CYP2F1, CYP2W1, CYP4B1, CYP4F3, CYP4X1, CYRIB, CYTH2, DACH2, DAGLB, DAXX, DAZAP1, DAZAP2, DBF4B, DCAF11, DCAF12, DCAF16, DCAKD, DCANP1, DCBLD2, DCLRE1A, DCN,
DCTD, DCTN1, DCTN5, DCUN1D1, DCUN1D3, DCUN1D5, DCXR, DDB1, DDC, DDI2, DDIT4L, DDR1, DDX1, DDX23, DDX39A, DDX42, DDX59, DDX6, DECR2, DEDD2, DEFA4, DEFB103A, DEFB103B, DEFB104A, DEFB104B,
DEFB106A, DEFB106B, DEFB118, DEFB119, DEFB125, DEFB127, DEGS1, DENND10, DEUP1, DFFB, DGCR2, DGLUCY, DHDDS, DHPS, DHRS12, DHRS13, DHRS4, DHRS7B, DHRS9, DHX34, DIAPH1, DICER1, DIMT1, DIO2, DIPK2A,
DIS3, DKK2, DLC1, DLGAP5, DLST, DLX5, DMAC1, DMAC2, DMBT1, DMGDH, DNAAF6, DNAH1, DNAH11, DNAH12, DNAH2, DNAH5, DNAH6, DNAH7, DNAH9, DNAI1, DNAI4, DNAI7, DNAJA3, DNAJA4, DNAJB1,
DNAJB11, DNAJB2, DNAJC11, DNAJC12, DNAJC19, DNAJC30, DNAJC7, DNAL4, DNALI1, DNASE2B, DNM1L, DNMT3A, DNTTIP1, DOCK8, DOHH, DOLPP1, DPAGT1, DPEP2, DPP9, DPT, DPY19L3, DPYSL5, DRC3, DRD2, DRG2,
DSTN, DTHD1, DTNBP1, DUOX1, DUOXA1, DUSP10, DUSP14, DUSP22, DUSP28, DUT, DYNC2I2, DYNLL2, DYRK4, E2F5, E2F6, E2F8, EBAG9, ECE1, ECHDC3, ECI1, ECSIT, ECT2, EDC4, EDEM3, EDIL3,
EDN3, EDNRA, EDNRB, EED, EEF1A2, EEF1AKMT3, EEF1AKMT4, EEF1AKMT4-ECE2, EEF1D, EEF1G, EEF2KMT, EEIG1, EFCAB6, EFEMP1, EFHB, EFHD1, EFHD2, EFNB2, EGFLAM, EGLN1, EGLN2, EGLN3, EHD2, EHF, EI24,
EIF1, EIF2B2, EIF2B4, EIF2B5, EIF2S2, EIF3D, EIF3E, EIF3F, EIF3H, EIF3I, EIF3M, EIF4A1, EIF4A2, EIF4B, EIF6, ELAC2, ELANE, ELF5, ELMO1, ELMOD3, ELOA, ELOF1, ELOVL7, EMB, EMC2,
EMC7, EMCN, EMP2, EMP3, ENO1, ENOSF1, ENSA, ENTPD1, EPB41L3, EPHX2, EPN3, EPRS1, EPS15, EPS8, ERC2, ERCC1, ERI3, ERO1A, ERP27, ERP29, ESM1, ESS2, ETFA, ETFDH, ETS1,
ETV1, ETV7, EVL, EXD2, EXD3, EXOC3, EXOC3L2, EXOSC2, EXT1, EYA2, F11R, F2RL3, FA2H, FAABTP, FADD, FAF2, FAIM2, FAM111A, FAM111B, FAM114A1, FAM120A, FAM124B, FAM133B, FAM162B, FAM222B,
FAM32A, FAM53B, FAM86B1, FAM89B, FAN1, FANCD2, FARSA, FASTKD4, FASTKD5, FBF1, FBLIM1, FBLN5, FBP1, FBXL14, FBXL8, FBXO22, FBXO6, FBXW11, FBXW2, FCGR2A, FCGR3B, FCHO2, FCHSD2, FCN1, FCN3,
FCRL3, FDFT1, FDX1, FDXR, FECH, FEM1C, FEN1, FERMT2, FERMT3, FGF10, FGF13, FGF18, FGF21, FGF5, FGFR1, FHL5, FKBP1A, FKBP7, FKBP9, FKBPL, FLCN, FLNC, FLOT1, FLT1, FMO3,
FMO4, FMO5, FNBP1L, FNDC3B, FNIP1, FNTA, FOLH1, FOSL2, FOXA1, FOXA2, FOXB1, FOXF1, FOXF2, FOXJ1, FOXJ2, FOXJ3, FOXK1, FOXM1, FOXP1, FOXP4, FOXQ1, FOXRED1, FPGS, FRAT1, FRAT2,
FRMD8, FSCN1, FSTL4, FTH1, FTO, FURIN, FUS, FUT3, FUT7, FUT8, FUZ, FXYD1, FXYD6-FXYD2, FYCO1, FZD1, FZD10, FZD2, FZD4, FZD6, FZD7, G0S2, GAB3, GABRP, GADD45A, GADD45G,
GADD45GIP1, GADL1, GALK1, GALNT12, GALNT2, GALNT3, GAPDH, GAREM1, GARRE1, GART, GAS6, GAS7, GATA4, GATAD1, GATAD2B, GATD1, GBA2, GBGT1, GBP6, GCAT, GCNA, GCNT1, GCNT2, GCSAML, GDI1,
GEMIN8, GFI1, GFOD2, GFRA1, GFRA3, GFUS, GGACT, GGCT, GGT1, GGTLC1, GHITM, GIMAP1, GIMAP2, GIMAP4, GIMAP5, GIPC1, GIT1, GJB4, GJD3, GK5, GLB1L3, GLG1, GLI4, GLIS1, GLYATL1,
GLYCTK, GMFG, GMNN, GMPR2, GNA15, GNAI1, GNB1L, GNG10, GNG11, GNL3L, GNPAT, GOLT1A, GOLT1B, GOPC, GORASP1, GOSR2, GP1BA, GP5, GPA33, GPAA1, GPATCH2, GPATCH2L, GPC1, GPC4, GPD2,
GPHRA, GPKOW, GPN3, GPR132, GPR155, GPR162, GPR173, GPR20, GPR4, GPR68, GPR75-ASB3, GPR87, GPRASP2, GPRC5A, GPSM3, GPT2, GPX3, GPX4, GRAMD1C, GRAMD2B, GRAP2, GRAPL, GRB2, GRB7, GRHL1,
GRINA, GRN, GRPR, GSDMB, GSPT1, GSR, GSTA2, GSTM4, GSTT2B, GTF2A2, GTF2H1, GUCY1B1, GUK1, GULP1, GUSB, GYPE, GZF1, H1-10, H2AC20, H2AC6, H2AC7, H2AX, H2BC15, H2BC21, H2BC4,
H3-4, HABP2, HADH, HARS1, HAT1, HAVCR2, HAX1, HBA1, HBA2, HBE1, HBG1, HBG2, HCFC2, HCST, HDAC1, HDAC8, HDAC9, HDDC2, HDX, HECTD4, HECW2, HEXIM1, HEY1, HEY2, HGSNAT,
HHAT, HHIPL2, HIBADH, HIGD1A, HIKESHI, HINFP, HINT3, HLA-DOA, HLA-DQA1, HLA-E, HLA-F, HMBS, HMCES, HMGCS1, HMGN3, HMOX2, HNRNPA0, HNRNPA1, HNRNPD, HNRNPDL, HNRNPF, HOMER2, HOXB6, HOXC6, HOXD3,
HP1BP3, HPS4, HSD17B10, HSD17B13, HSD17B4, HSD17B6, HSPA6, HSPB1, HSPBAP1, HSPBP1, HSPD1, HTR2A, HTR3A, HTR3C, HVCN1, HYDIN, HYOU1, IARS1, ICAM1, ICAM3, ICAM4, ID1, ID2, IDH1, IDH3B,
IDO1, IFI44, IFITM2, IFNAR1, IFNGR2, IFT122, IFT172, IFT22, IFT46, IFT57, IFT70B, IGFBP7, IGSF6, IHH, IKBKB, IKBKG, IL13RA2, IL15RA, IL17C, IL17RB, IL17RE, IL1A, IL1B, IL24, IL27,
IL2RB, IL33, IL36B, IL37, IL3RA, IL5RA, IL6, IL6R, ILF2, IMPACT, INAVA, INCENP, ING3, ING4, INMT, INPP5D, INSYN2A, INTS10, INTS3, INTS6, IP6K2, IPO5, IREB2, IRF2, IRF2BP1,
IRF2BP2, IRF8, IRX1, IRX2, IST1, ISY1-RAB43, ITCH, ITGA10, ITGA2B, ITGA9, ITGB4, ITLN1, ITPRID1, ITSN1, JAM2, JARID2, JHY, JTB, JUP, KANK2, KANSL1L, KAT6B, KATNBL1, KBTBD2, KBTBD8,
KCNA10, KCNAB1, KCND3, KCNE4, KCNJ5, KCNJ8, KCNK13, KCNK17, KCNK2, KCNK5, KCNN4, KCNRG, KCNT2, KCTD14, KCTD20, KCTD6, KDELR1, KDM4C, KDM7A, KDM8, KHK, KIAA0319L, KIAA0753, KIF11, KIF16B,
KIF20B, KIF22, KIF23, KIF7, KIFBP, KIT, KITLG, KLF1, KLF13, KLF2, KLF4, KLF6, KLF9, KLHDC3, KLK14, KLRC4, KPNA1, KPNA3, KPNA4, KRABD1, KRI1, KRT8, KRT81, KRTAP11-1, KRTCAP3,
KTN1, KXD1, LAD1, LAMA4, LAMP3, LAMTOR2, LAMTOR3, LANCL3, LAP3, LAPTM4B, LARGE1, LARP1B, LARP4B, LAS1L, LCMT1, LCN1, LCOR, LCP2, LDB2, LDLRAD1, LEAP2, LENG9, LETMD1, LGALS1, LGALS3BP,
LGI1, LHFPL6, LILRA2, LIMK2, LIMS1, LIMS2, LIPH, LIPT1, LLGL2, LMBR1, LMNA, LMO4, LOC102724428, LOC102724560, LOC112694756, LONRF3, LOX, LOXL1, LPAR2, LPXN, LRCH1, LRFN3, LRFN4, LRG1, LRP10,
LRP8, LRR1, LRRC18, LRRC25, LRRC28, LRRC8A, LRRC8E, LRRTM2, LSM4, LTA4H, LTB4R, LTBR, LTC4S, LTF, LUC7L, LUM, LZIC, MACC1, MACROD2, MAD2L1, MAD2L1BP, MAEA, MAF1, MAFG, MAGEA3,
MAGEA9, MAGEA9B, MAGED2, MAGEF1, MAGEH1, MAN1B1, MAN2B1, MANBAL, MAP1B, MAP1S, MAP2K3, MAP3K19, MAP3K5, MAP3K7, MAP4K2, MAP6D1, MAPK1, MAPK13, MAPK6, MAPKAP1, MAPRE2, MARCHF7, MARCHF9, MARCO, MARS2,
MARVELD2, MARVELD3, MASP1, MAST4, MAT2A, MATN1, MAVS, MAX, MBD4, MBNL3, MBOAT2, MBOAT7, MCAM, MCC, MCM7, MCMDC2, MCTP2, MCUR1, MDH2, MECOM, MED19, MED25, MED28, MED29, MED6,
MEDAG, MEOX2, MESP1, METAP1, METTL14, METTL17, METTL22, METTL3, METTL4, METTL6, MEX3C, MFAP1, MFN1, MFSD1, MGAT4A, MGAT4B, MGLL, MGST2, MGST3, MIB1, MIB2, MICOS10-NBL1, MIER1, MIER2, MIMS2,
MINDY1, MIOS, MKLN1, MKS1, MLEC, MLF2, MLLT11, MLYCD, MMAB, MMACHC, MMP13, MMP14, MMP15, MMP28, MMP3, MMP8, MMS19, MOB3C, MOB4, MOCOS, MOGAT2, MOK, MON1A, MON1B, MORC3,
MORF4L1, MPDU1, MPHOSPH6, MPP3, MPPE1, MPZL2, MPZL3, MRAS, MRNIP, MRPL16, MRPL30, MRPL4, MRPL40, MRPL41, MRPL9, MRPS2, MRPS21, MRPS24, MRPS25, MRPS27, MRPS33, MRRF, MRS2, MRTO4, MS4A2,
MS4A3, MS4A8, MSI2, MSLN, MSRA, MT1E, MTARC2, MTFR1, MTHFD2L, MTHFR, MTMR4, MTMR6, MTPN, MTRR, MTUS1, MUC1, MUC22, MUC4, MUC5AC, MUC5B, MUC7, MUL1, MXD1, MXD3, MXD4,
MXI1, MYBPHL, MYCBP2, MYH14, MYL6, MYLK, MYNN, MYO1E, MYOF, MYSM1, MYZAP, N4BP2, NAA10, NAA20, NABP2, NAGA, NAMPT, NANOS2, NANOS3, NANS, NAPG, NAPSA, NASP, NAT8, NAT9,
NBEAL1, NCAPH2, NCEH1, NCK2, NCKAP1, NCOA3, NCOA4, NCOA7, NDFIP1, NDFIP2, NDNF, NDRG1, NDST1, NDUFA5, NDUFA7, NDUFAF3, NDUFB2, NDUFB3, NDUFB8, NDUFS6, NDUFV2, NECAP1, NECTIN4, NEDD4, NEDD9,
NEIL1, NEK10, NELFB, NF2, NFE2, NFE2L2, NFKBIB, NFKBIZ, NGRN, NHERF2, NICN1, NIFK, NINJ1, NIPSNAP1, NIPSNAP2, NKAPL, NKIRAS1, NKX2-1, NKX2-5, NKX3-1, NLE1, NLGN4X, NLRC4, NLRP2, NLRP2B,
NME1, NME7, NOL11, NOL4, NOLC1, NOMO1, NOP16, NOP9, NOX4, NPAS2, NPEPPS, NPNT, NR0B1, NR2F1, NR2F6, NR4A1, NR5A2, NRAS, NRG2, NRIP2, NSMCE3, NSUN2, NSUN5, NT5C, NT5C3A,
NT5C3B, NTHL1, NTN4, NTNG2, NUCB1, NUDC, NUDCD2, NUDT12, NUDT16L1, NUDT4, NUDT6, NUF2, NUMA1, NUMB, NUP160, NUP43, NUP62CL, NUP88, NUSAP1, NUTF2, NXF1, NXN, NXT1, OARD1, OAS2,
OCLN, ODAD1, ODAM, ODR4, OGDH, OGFRL1, OIT3, OLR1, OPA3, OPALIN, OPHN1, OR51E1, OR9Q1, ORAI3, OS9, OSBPL10, OSBPL2, OSBPL6, OTUB2, OXA1L, OXT, P2RX5, P2RY1, P2RY2, P3H2,
P4HA2, P4HB, P4HTM, PA2G4, PAAF1, PABPC1, PAEP, PAFAH1B2, PAFAH1B3, PAICS, PARD3, PARK7, PARL, PARP14, PARP9, PARVG, PAX6, PAX9, PAXBP1, PBLD, PBX2, PCBP2, PCBP3, PCBP4, PCDH20,
PCDHA4, PCDHA5, PCDHB11, PCDHB13, PCDHGA1, PCDHGB4, PCM1, PCNA, PCNT, PCSK1, PCSK2, PCYOX1, PCYOX1L, PDCD1LG2, PDCD2, PDCD2L, PDCD5, PDE10A, PDE5A, PDGFB, PDGFC, PDGFD, PDGFRA, PDGFRL, PDHB,
PDIA3, PDIA4, PDIA5, PDIK1L, PDK2, PDLIM3, PDLIM4, PDXDC1, PDXP, PDZD2, PEAK1, PEBP1, PEBP4, PECAM1, PEDS1, PELI2, PELI3, PELP1, PEMT, PEX10, PEX11A, PEX13, PEX16, PEX19, PFKFB2,
PFKFB3, PFKL, PFN1, PFN2, PGAM2, PGAP1, PHB1, PHC1, PHC2, PHF13, PHF20, PHF8, PHGDH, PHLDB2, PHOSPHO2, PHPT1, PHYHD1, PI16, PIAS1, PIAS4, PIEZO2, PIGC, PIGG, PIGH, PIGK,
PIGL, PIGO, PIGS, PIGV, PIK3C2A, PIK3CA, PILRA, PIMREG, PIP4K2B, PIP4P1, PITHD1, PITRM1, PITX2, PLA2G10, PLA2G1B, PLA2G2F, PLA2G4E, PLAAT4, PLAGL1, PLAT, PLAU, PLD3, PLD5, PLEKHA5, PLEKHB1,
PLEKHB2, PLEKHG3, PLEKHG5, PLEKHG7, PLK1, PLK4, PLPP1, PLPP5, PLRG1, PNLIP, PNO1, PNPLA4, PNPLA7, PNRC2, POC1B-GALNT4, POFUT3, POLA2, POLD2, POLDIP2, POLE3, POLK, POLL, POLR1B, POLR1E, POLR2D,
POLR2E, POLR2J2, POLR2M, POLR3D, POPDC1, POU2F1, POU5F1, PPA2, PPIA, PPIE, PPIP5K1, PPM1A, PPME1, PPOX, PPP1CA, PPP1R16A, PPP1R3D, PPP2CA, PPP2R2A, PPP2R3A, PPP3CA, PQBP1, PRCC, PRCP, PRDX2,
PRDX3, PRDX5, PREB, PRG2, PRICKLE1, PRKAA1, PRKAB1, PRKAB2, PRKACB, PRKCH, PRKCSH, PRKDC, PRKG1, PRKRIP1, PRMT1, PRMT9, PRNP, PROC, PRORP, PROS1, PRP4K, PRPF38B, PRPSAP1, PRPSAP2, PRSS23,
PSAT1, PSMA2, PSMA4, PSMA5, PSMA7, PSMB1, PSMB7, PSMC1, PSMC3, PSMC4, PSMD10, PSMD11, PSMD13, PSMD14, PSMD2, PSMD3, PSMD4, PSMD7, PSME1, PSME3, PTBP1, PTBP2, PTCD3, PTCH1, PTEN,
PTGER3, PTGER4, PTGES2, PTGES3, PTGES3L-AARSD1, PTGFR, PTGIR, PTGR3, PTGS1, PTGS2, PTH1R, PTK2, PTMA, PTP4A1, PTP4A3, PTPMT1, PTPN14, PTPN20, PTTG1IP, PUF60, PUM2, PURB, PURG, PUS1, PUS3,
PXMP4, PYCR3, PYGB, PYHIN1, QARS1, QPCT, QSOX1, RAB11FIP1, RAB18, RAB20, RAB29, RAB31, RAB37, RAB39A, RAB3A, RAB3B, RAB3C, RAB40A, RAB5C, RAB5IF, RAB7A, RAB8B, RABEPK, RABGGTA, RACK1,
RAD51B, RAD9A, RADIL, RAI2, RALA, RALB, RALGAPB, RAMP1, RAMP3, RANGRF, RAPGEF4, RASAL1, RASSF6, RASSF8, RBCK1, RBFA, RBKS, RBL2, RBM10, RBM14-RBM4, RBM18, RBM34, RBM4, RBM42, RBM47,
RBM48, RBM6, RBM7, RBMS2, RBMS3, RBMX2, RCAN1, RCAN3, RCN3, RDH14, REC8, RECK, RECQL, REEP2, RENBP, RERG, RETREG1, REXO2, REXO5, RFC4, RFESD, RFWD3, RGL3, RGPD1, RGS12,
RGS16, RGS17, RGS18, RGS4, RHOBTB2, RHOQ, RHOT1, RIBC1, RIBC2, RIN1, RIOK1, RIPK4, RMC1, RMI2, RMND5B, RNASEH1, RND1, RNF123, RNF128, RNF138, RNF141, RNF145, RNF170, RNF183, RNF185,
RNF213, RNF34, RNF5, RNPEP, RPA3, RPL13A, RPL15, RPL18, RPL26L1, RPL3, RPL35, RPL36A, RPL37, RPL5, RPL6, RPL7, RPL7A, RPLP0, RPRD1A, RPRD2, RPRM, RPS11, RPS15A, RPS17, RPS4Y1,
RPS6KB1, RPS6KL1, RPS7, RPSA, RPUSD1, RPUSD2, RPUSD4, RRM2B, RRP1B, RRP7A, RRS1, RSL1D1, RSL24D1, RSPH3, RSPO2, RSRP1, RSU1, RTKN2, RTN1, RTN4R, RUMY2, RUNDC3A, RUSC1, RUVBL1, RUVBL2,
S100A11, S100A12, S100A3, S100A9, S1PR1, SACK1A, SACK1B, SACK1D, SAE1, SAMD1, SAMD8, SAMHD1, SAP30L, SAR1A, SAT2, SATB1, SAXO2, SBDS, SBSPON, SC5D, SCAF1, SCAF4, SCFD2, SCG3, SCGB1A1,
SCGB3A2, SCGN, SCLT1, SCNN1A, SCNN1B, SCNN1D, SCNN1G, SCO2, SCOC, SCRN2, SCRN3, SCTR, SCYL2, SDC2, SDC4, SDCCAG8, SDF2, SDF2L1, SDHAF2, SDHD, SDR16C5, SDSL, SEC14L1, SEC16A, SEC22A,
SEC22C, SEC61G, SELENBP1, SELENOM, SELENON, SEMA3E, SEPTIN5, SEPTIN7, SERBP1, SERF1A, SERF1B, SERF2, SERINC4, SERPINA6, SERPINB1, SERPINB11, SERPINB3, SERPINE1, SESN1, SESN3, SETD3, SETD4, SF3A2, SF3A3, SF3B2,
SF3B3, SFI1, SFR1, SFTPA1, SFTPB, SFTPC, SFTPD, SFXN1, SGCD, SGMS1, SGO1, SGTA, SH2D1A, SH2D1B, SH2D2A, SH2D3A, SH3BGRL3, SH3BP5L, SH3D19, SH3GLB1, SHH, SHISA2, SHISA5, SHOC2, SIGIRR,
SIN3A, SINHCAF, SIRAL1, SIRPG, SIRT2, SIRT3, SIRT6, SKA2, SKAP2, SKP1, SLAMF7, SLC11A2, SLC12A8, SLC15A2, SLC16A11, SLC16A14, SLC16A4, SLC16A5, SLC17A8, SLC19A2, SLC22A5, SLC23A1, SLC24A1, SLC25A17, SLC25A19,
SLC25A22, SLC25A25, SLC25A3, SLC25A43, SLC25A6, SLC26A1, SLC26A3, SLC26A6, SLC27A3, SLC27A4, SLC28A3, SLC2A1, SLC2A9, SLC30A5, SLC30A6, SLC30A7, SLC30A8, SLC30A9, SLC31A1, SLC34A2, SLC35A1, SLC35A2, SLC35B2, SLC35D2, SLC37A4,
SLC38A1, SLC38A3, SLC39A1, SLC39A12, SLC39A4, SLC39A6, SLC39A8, SLC3A2, SLC41A3, SLC43A3, SLC44A1, SLC44A3, SLC46A2, SLC4A9, SLC5A1, SLC5A9, SLC60A1, SLC6A2, SLC6A4, SLC7A3, SLC9B2, SLCO2A1, SLFNL1, SLIT2, SLITRK6,
SLX1A, SLX1B, SMAD7, SMAP2, SMARCA1, SMARCA4, SMARCAL1, SMARCD2, SMCHD1, SMIM12, SMIM19, SMIM7, SMN1, SMN2, SMOC1, SMOX, SMPD4, SMPDL3B, SMU1, SNAI3, SNAP47, SNAPC2, SNCB, SND1, SNED1,
SNRNP25, SNRNP35, SNRPA, SNRPD2, SNRPD3, SNRPE, SNTB1, SNU13, SNX11, SNX18, SNX24, SNX27, SNX31, SNX8, SOAT2, SOCS2, SOD2, SOS1, SOX13, SOX2, SOX5, SOX7, SP2, SP3, SP7,
SPAG17, SPAG5, SPARCL1, SPATA13, SPATA18, SPCS2, SPEF2, SPIN2A, SPIN3, SPNS1, SPOCK3, SPTAN1, SPTSSB, SQOR, SQSTM1, SRC, SRF, SRGN, SRMS, SRP54, SRPRA, SRRM5, SRSF2, SRSF3, SRXN1,
SSH2, SSPN, SSR2, SSR3, SSRP1, ST3GAL2, ST6GAL1, ST6GALNAC4, ST8SIA4, STAM2, STARD3, STAT2, STATH, STAU1, STBD1, STC1, STEAP4, STING1, STIP1, STK11, STMN1, STOML1, STOML2, STOML3, STPG1,
STRN3, STT3A, STX1A, STX4, STX8, STXBP2, STXBP3, STYX, SUB1, SUCLG1, SUFU, SULF2, SULT1A3, SULT1A4, SULT1C4, SULT1E1, SUMO2, SUPT6H, SURF2, SURF4, SURF6, SUSD1, SUV39H1, SVBP, SYF2,
SYMPK, SYNCRIP, SYNGR2, SYPL1, SYT17, SYTL1, SYTL2, SZT2, TAAR1, TACR1, TACR2, TAF11, TAF12, TAF1C, TAF2, TAF7L, TAGAP, TALDO1, TAPT1, TARS1, TARS2, TARS3, TBC1D20, TBC1D22A, TBC1D22B,
TBC1D31, TBC1D4, TBC1D8, TBCC, TBL3, TBPL1, TBX5, TBXA2R, TBXAS1, TBXT, TC2N, TCF12, TCF7L1, TCIM, TCIRG1, TCN1, TCTN3, TDRD1, TEAD3, TECPR1, TELO2, TENT4A, TERF2IP, TEX101, TFB1M,
TFB2M, TFEB, TFF3, TGFB2, TGIF2-RAB5IF, TGM6, THBD, THBS3, THEM5, THOC6, THOP1, THTPA, THUMPD1, TIAL1, TICAM1, TICRR, TIE1, TIFA, TIGD3, TIMM17A, TIMM22, TIMM29, TIMM8B, TINAGL1, TIPE1,
TIPRL, TIRAP, TLCD3A, TLCD5, TLE3, TLE6, TLR2, TLR3, TLR4, TM4SF1, TM4SF18, TMC3, TMCO1, TMCO6, TMED3, TMED4, TMED7-TICAM2, TMEM101, TMEM116, TMEM139, TMEM14A, TMEM160, TMEM165, TMEM167A, TMEM176A,
TMEM176B, TMEM18, TMEM184A, TMEM184B, TMEM184C, TMEM203, TMEM204, TMEM212, TMEM219, TMEM223, TMEM237, TMEM243, TMEM250, TMEM268, TMEM45B, TMEM50B, TMEM52B, TMEM59, TMEM69, TMEM71, TMEM79, TMEM92, TMPRSS13, TMPRSS3, TNFAIP1,
TNFAIP3, TNFAIP6, TNFRSF10D, TNFRSF11B, TNFRSF19, TNFRSF25, TNFRSF6B, TNFSF11, TNFSF9, TNIP1, TNNT3, TOM1L1, TOMM40, TOP1, TOP1MT, TOP3A, TOPORS, TOX4, TP53INP1, TPD52L1, TPGS2, TPSAB1, TPSB2, TPT1, TPX2,
TRA2B, TRABD2A, TRAF4, TRAF6, TRAIP, TRAPPC11, TRAPPC12, TRAPPC4, TRAPPC6A, TRAPPC9, TRARG1, TREM1, TRH, TRHDE, TRIM13, TRIM14, TRIM22, TRIM26, TRIM35, TRIM38, TRIM41, TRIM47, TRIM58, TRIM7, TRIM74,
TRIP10, TRIP13, TRIP4, TRIT1, TRMO, TRMU, TRPA1, TRPM4, TRPS1, TSC22D1, TSC22D4, TSGA10, TSLP, TSPAN31, TSPAN32, TSPAN4, TSPAN6, TSPEAR, TSPYL2, TSR3, TTC17, TTLL7, TUBA4A, TUBB, TUBB3,
TUBB4B, TUBG2, TUBGCP4, TUFM, TWF1, TWF2, TWIST1, TWSG1, TXNDC16, TXNDC5, TXNL1, TXNL4A, TXNRD1, TYSND1, U2AF1, U2SURP, UAP1L1, UBA5, UBAC1, UBB, UBC, UBE2E3, UBE2G2, UBE2I, UBE2N,
UBE2T, UBE2V1, UBE2Z, UBE3B, UBE3C, UBIAD1, UBL4A, UBLCP1, UBOX5, UBQLN1, UBQLN2, UBR3, UBR4, UBXN2B, UBXN4, UCHL1, UCHL3, UCHL5, UCK2, UCMA, UCP2, UFC1, UGCG, UGT2A2, ULK4,
UNC45A, UNC50, UNC5B, UNC5C, UQCR11, UQCRC2, UQCRFS1, UQCRH, USP15, USP25, USP30, USP5, USP54, USP6NL, USP8, UTP23, UTY, UVSSA, VAC14, VAMP5, VAMP8, VAPA, VASN, VASP, VAV3,
VBP1, VCAN, VCPIP1, VDAC1, VDAC2, VEGFC, VEGFD, VGLL4, VILL, VIPR1, VIRMA, VKORC1, VKORC1L1, VOPP1, VPS16, VPS18, VPS26B, VPS28, VPS29, VPS33A, VPS35, VPS39, VPS50, VPS51, VPS72,
VRK1, VRK3, VSIG2, VTA1, VTI1A, VTN, VWA3A, VWF, WASHC2C, WASHC4, WASHC5, WBP1, WDR18, WDR19, WDR24, WDR26, WDR4, WDR45, WDR46, WDR5, WDR59, WDR72, WDR77, WFIKKN1, WLS,
WNT2, WRAP73, WTAP, WWC2, WWC3, WWOX, WWP1, WWP2, XAB2, XIRP1, XPNPEP2, XPNPEP3, XPO7, XRCC6, XYLB, YAP1, YARS1, YBX3, YIF1B, YIPF1, YIPF3, YIPF6, YJU2, YJU2B, YPEL2,
YY1AP1, YY2, ZBBX, ZBED5, ZBED8, ZBTB11, ZBTB12, ZBTB25, ZBTB33, ZBTB41, ZBTB7A, ZC2HC1C, ZC3H14, ZC3H7B, ZCCHC4, ZCRB1, ZDHHC13, ZDHHC17, ZDHHC21, ZFAND1, ZFAND5, ZFHX3, ZFP62, ZFPM1, ZFR,
ZFTRAF1, ZFYVE16, ZFYVE19, ZFYVE26, ZG16B, ZKSCAN1, ZKSCAN4, ZMAT5, ZMYND10, ZMYND8, ZNF12, ZNF133, ZNF136, ZNF14, ZNF17, ZNF174, ZNF181, ZNF19, ZNF207, ZNF222, ZNF226, ZNF24, ZNF260, ZNF263, ZNF283,
ZNF296, ZNF317, ZNF337, ZNF33A, ZNF34, ZNF343, ZNF365, ZNF37A, ZNF394, ZNF410, ZNF438, ZNF444, ZNF460, ZNF461, ZNF486, ZNF493, ZNF496, ZNF500, ZNF514, ZNF518A, ZNF528, ZNF555, ZNF557, ZNF561, ZNF573,
ZNF589, ZNF593, ZNF597, ZNF598, ZNF615, ZNF619, ZNF626, ZNF641, ZNF649, ZNF655, ZNF667, ZNF671, ZNF689, ZNF692, ZNF75D, ZNF773, ZNF777, ZNF782, ZNF787, ZNF79, ZNF839, ZNF84, ZNF841, ZNF844, ZNF85,
ZNG1A, ZNRF1, ZP3, ZSCAN1, ZSCAN2, ZSCAN25, ZSCAN9
